microRNA set: METAP2
Species: Homo sapiens
Database: miEAA, NPInter mature

microRNAs (33):
- hsa-miR-1256
- hsa-miR-145-3p
- hsa-miR-154-3p
- hsa-miR-1825
- hsa-miR-199a-3p
- hsa-miR-199b-3p
- hsa-miR-200b-3p
- hsa-miR-200c-3p
- hsa-miR-2054
- hsa-miR-20a-3p
- hsa-miR-26a-2-3p
- hsa-miR-3119
- hsa-miR-3122
- hsa-miR-3152-3p
- hsa-miR-3159
- hsa-miR-3171
- hsa-miR-3180-3p
- hsa-miR-429
- hsa-miR-450b-3p
- hsa-miR-487a-3p
- hsa-miR-494-3p
- hsa-miR-520g-3p
- hsa-miR-520h
- hsa-miR-525-3p
- hsa-miR-542-3p
- hsa-miR-545-3p
- hsa-miR-548n
- hsa-miR-548t-5p
- hsa-miR-592
- hsa-miR-597-5p
- hsa-miR-599
- hsa-miR-769-3p
- hsa-miR-944
